histone locus body
Rattus norvegicus, Gene Ontology annotations

A nuclear body associated with the histone gene locus that is thought to contain all of the factors necessary for histone mRNA transcription and pre-mRNA processing. In Drosophila, U7 snRNP is located in the histone locus body rather than the distinct Cajal body.

Identifier: GO:0035363
Synonyms: HLB
Parent terms: is a nuclear ribonucleoprotein granule
Aspect: cellular component
Evidence codes: IEA electronic annotation; ISO sequence orthology

Genes annotated directly (1):
- Cramp1 (cramped chromatin regulator 1): is active in, IEA; ISO

Genes annotated directly: located in, IEA; ISO (4):
- Ell (elongation factor for RNA polymerase II)
- Zc3h8 (zinc finger CCCH type containing 8)
- Ice1 (interactor of little elongation complex ELL subunit 1)
- Ice2 (interactor of little elongation complex ELL subunit 2)
